# microfilament motor activity

Organism: Schizosaccharomyces pombe
Source: Gene Ontology annotations
Aspect: molecular function
Evidence codes: EXP inferred from experiment; IBA biological aspect of ancestor; IDA direct assay

A motor activity that generates movement along a microfilament, driven by ATP hydrolysis.

Genes annotated directly (5):
- myo1 (myosin I myo1): enables, IDA PMID:20705471; IBA
- myo2 (myosin II heavy chain myo2): enables, IDA PMID:15504913; IDA PMID:19570908; EXP (part of mitotic actomyosin contractile ring contraction) PMID:23770677; IDA PMID:24244528; 1 more
- myo51 (myosin type V): enables, IDA PMID:20705471; IDA PMID:24798735; IBA
- myo52 (myosin type V): enables, IDA PMID:20705471; EXP (has input fus1; occurs in mating projection tip; part of mating projection actin fusion focus assembly) PMID:41335110; EXP (occurs in mating projection tip; part of Golgi to plasma membrane transport) PMID:41335110; IBA
- myp2 (Myo3-like myosin II heavy chain myp2): enables, IBA

Identifier: GO:0000146
Synonyms: actin filament motor activity; actin-activated ATPase activity; actin-dependent ATPase activity; actin-filament motor activity
Parent terms: is a cytoskeletal motor activity; is a polypeptide conformation or assembly isomerase activity; is a ATP-dependent activity
